Organism: Homo sapiens
Source: ChEA3 tissue library, skin
Content: genes co-expressed with the factor in samples of this tissue

Co-expressed genes (300):
PSG2, FGF23, ZPR1, PCDH9, MSX1, PRRG3, PARD6B, BTBD9, SINHCAFP3, NCALD, CAPZA3, LPAR4, LRIT2, PHYHIPL, RPS6KA6, CNNM2, RPSAP48, GPM6A, LRRC69, GATM, KCNJ2, NPM1P40, CD47, LCMT2, CCDC152,
GSTA3, CDX4, PGRMC2, OR7E28P, UNC5CL, MRFAP1L1, RPS4XP22, CYP4X1, RP11-468E2.2, NACA4P, ARGLU1, REEP1, CCDC175, RPL36AP43, CADM1, TMPRSS11GP, NMNAT3, TSNAX, TRA2A, C1orf56, BTBD16, TOB2, WNT16, CLDN8, AL928654.7,
RP11-35D5.4, CYP21A2, LENG9, PDCD4, PPP4R3A, KCNJ3, ZNF273, AADACL2, AADAC, NEUROD1, ID4, RTN1, OTUD1, ZRANB2, GMFB, HIPK1, TMEM100, OTUD7A, PCDHB4, CH507-9B2.9, WIF1, ALG13, MPP7, N4BP2L1, TSPAN8,
ITM2A, PCDHB10, LRAT, GPBP1L1, NPY1R, IL22RA2, GIPC2, VPS36, RCBTB2P1, STX19, BMPR1B, MST1L, KLF5, CTD-2287O16.1, GAS1, MAF, ITM2B, HOPX, RMND5A, EFNA5, BTC, P2RY1, PCDHB14, NAP1L2, MYLIP,
CLINT1, H3-3A, RP11-569G9.7, LCE5A, MAFB, BCL11B, PCMTD1, GS1-304P7.1, RP11-325O24.5, LRRC1, TMEM9B, RIOX2, CLDN16, RNF149, AXIN2, KL, DYNC1LI2, SPAG16, NHLH2, TDRD10, ARHGEF35, GTF2IP1, ETV3, ECRG4, NPTN,
ANGPTL5, RAB1A, DBX2, PRRC1, PLEKHF2, CTD-2104P17.1, CLDN23, CX3CR1, CHODL, BCL2L10, SMNDC1, HESX1, USP6, H3-3B, RERGL, KDM2B, TSPAN13, AP1AR, GNAI1, FBXW7, NAB1, RAB12, AUTS2, EEF1AKMT2, CLEC5A,
NEUROD2, CTD-2290C23.1, MBTD1, AC109829.1, SLC44A5, ATF1, RP11-452N17.1, MYRFL, L3MBTL4, NPY5R, MAP4K5, NACA3P, GRHL2, CNTD1, KCNJ1, ARL6IP6, PLEKHA3, YPEL2, CUL4A, PANK1, SH3D19, DAPL1, UFM1, RP11-511I11.1, EGR3,
FDX1, SUCNR1, ANKRD62P1, RAB14, ARHGEF26, KLF11, CPEB3, VN1R85P, OR9N1P, CCNI2, UBE2E2, MMD, TTC32, KLRF2, XCR1, NEBL, ZC2HC1A, NDFIP2, SUMO2, FCER1A, VBP1, TUSC1, SLC28A3, ANKRD46, NMU,
CLEC2B, PAQR3, CPE, RAB28, GRIP1, LGALSL, SIAH1, MEAF6, NADK2, KLRA1P, CLPX, GLCCI1, TNFRSF11A, FSCN3, C5orf15, GLTP, P2RY14, TLCD4-RWDD3, SLITRK4, HEY2, MBNL2, HNRNPH1, NECTIN4, PLEKHA1, ZDHHC23,
SLITRK2, ZNF711, GALNT1, TNFRSF19, KLHDC2, CYP39A1, STXBP3, SRSF2, KIF21A, AC025335.1, YTHDF2, NDUFA5, RP11-555K12.1, XK, DNAJB6, SERTAD4, PTGDR, SS18L1, IMPACT, FAM204A, GCA, ATP1B1, HEPACAM, GAL3ST4, C2orf69,
C5orf46, KMT2E, EGLN1, TRIT1, RP11-15J10.1, UBE2D1, FAM76B, PPM1B, ETV7, SORD, CD9, BORCS7, TUFT1, RAB40B, PLA2G4D, IKZF5, RAI2, HOOK1, RP4-635E18.9, PPP1R2, CHCHD4P2, CCL27, TFAP2C, LRRC75A, NPNT,
OR7E11P, RP11-38O23.4, SHLD2P1, TMEM168, CILK1, PTPN20, MYLK4, GCH1, CENPP, ZBTB6, MTMR11, TNFRSF13C, KCTD18, YTHDC1, SNX16, RPS20, CAAP1, MAL2, PRIMPOL, SRGAP2C, ZBTB14, IQANK1, RP4-799G3.2, NSMCE3, VAPA

Transcription factor: ZNF302 (zinc finger protein 302)
